Organism: Mus musculus
Source: MSigDB 2026.2.Mm, Mammalian Phenotype Ontology

Members (7):
Begain, Washc4, Skap2, Faah, Shisa7, Vcp, Pten

Gene list: MP_FAST_EXTINCTION_OF_FEAR_MEMORY
enhanced ability to extinguish aversive memories associated with a traumatic incident
Exact source: MP:0012319
